TG(18:4(6Z,9Z,12Z,15Z)/22:6(4Z,7Z,10Z,13Z,16Z,19Z)/o-18:0)
Homo sapiens, Harmonizome dataset HMDB Metabolites of Enzymes

Link: http://www.hmdb.ca/metabolites/HMDB55530
Set type: metabolite
Association: protein-metabolite associations by manual literature curation
Measurement: association by literature curation

Genes (34):
APOA1 APOA4 APOA5 APOB APOC3 APOE CD36 CEL CES1 CETP CPT1A CPT1B CPT2 DGAT1 DGAT2 LIPA LIPC LIPE LIPF LIPG LPL MGLL MOGAT1 MOGAT2 MOGAT3
MTTP P4HB PLB1 PNLIP PNLIPRP1 PNLIPRP2 PNPLA3 PNPLA4 SLC27A1
